Organism: Danio rerio
Source: Gene Ontology annotations
Aspect: biological process
Evidence codes: IBA biological aspect of ancestor

Genes annotated directly (1):
- sstr2a (somatostatin receptor 2a): involved in, IBA

GO term: cellular response to glucocorticoid stimulus
Any process that results in a change in state or activity of a cell (in terms of movement, secretion, enzyme production, gene expression, etc.) as a result of a glucocorticoid stimulus. Glucocorticoids are hormonal C21 corticosteroids synthesized from cholesterol with the ability to bind with the cortisol receptor and trigger similar effects. Glucocorticoids act primarily on carbohydrate and protein metabolism, and have anti-inflammatory effects.
Identifier: GO:0071385
Parent terms: is a response to glucocorticoid; is a cellular response to corticosteroid stimulus
